# EICBP.B (AT5G09410)

Organism: Arabidopsis thaliana
Source: AGRIS AtRegNet

DAP-seq targets, PMID 27203113 (2294):
4CL5, 4CL8, 5PTase12, A/N-InvB, A/N-InvD, ABCA9, ABCB26, ABCB3, ABCC9, ABCG1, ABCG15, ABCG18, ABCG19, ABCG6, ABCI21, ABI1, ABS2, ACA4, ACA8, ACD2, ACHT2, ACI1, ACR7, ACR8, ACS7,
ACS9, ACT9, ACX4, ADC1, ADC2, ADF3, ADR1, ADS1, ADT4, ADT5, AFO, AGL43, AGL49, AGL50, AGL52, AGL75, AGP1, AGP15, AGP2, AGP20, AKN2, ALA3, ALC, ALDH3H1, ALE2,
ANAC087, ANL2, ANT1, AOC3, AP2, AP4.3A, APC2, APL, APPB1, APRR2, APS4, ARA-2, ARA12, ARC5, ARF10, ARI11, ARL1, ARLA1C, ARO1, arpc2b, ARR9, AS2, ASAT1, ASG1, ASL9,
ASPG1, AT1G01130, AT1G01180, AT1G01320, AT1G01490, AT1G01570, AT1G01710, AT1G02270, AT1G02650, AT1G02670, AT1G02810, AT1G03260, AT1G03510, AT1G03730, AT1G04140, AT1G04150, AT1G04210, AT1G04230, AT1G04425, AT1G04430, AT1G04470, AT1G05020, AT1G05340, AT1G05370, AT1G05575,
AT1G05710, AT1G05930, AT1G05990, AT1G06620, AT1G06990, AT1G07128, AT1G07135, AT1G07870, AT1G07940, AT1G08240, AT1G08315, AT1G08940, AT1G09160, AT1G09200, AT1G09220, AT1G09320, AT1G09575, AT1G09750, AT1G10340, AT1G10538, AT1G10650, AT1G10720, AT1G10730, AT1G10770, AT1G10865,
AT1G11090, AT1G11120, AT1G11160, AT1G11540, AT1G11700, AT1G11740, AT1G11770, AT1G12380, AT1G13200, AT1G13360, AT1G13380, AT1G13605, AT1G13670, AT1G13820, AT1G14205, AT1G14345, AT1G14430, AT1G14470, AT1G14549, AT1G14580, AT1G14650, AT1G14770, AT1G15010, AT1G15140, AT1G15670,
AT1G15730, AT1G15840, AT1G16000, AT1G16350, AT1G16750, AT1G17145, AT1G17620, AT1G17790, AT1G17830, AT1G18191, AT1G18270, AT1G18280, AT1G18700, AT1G18720, AT1G18980, AT1G19010, AT1G19210, AT1G19320, AT1G19835, AT1G20030, AT1G20070, AT1G20100, AT1G20110, AT1G20240, AT1G20480,
AT1G20823, AT1G20920, AT1G21080, AT1G21327, AT1G21380, AT1G21475, AT1G21528, AT1G21680, AT1G22180, AT1G22270, AT1G22350, AT1G22410, AT1G22510, AT1G22610, AT1G22660, AT1G22720, AT1G22930, AT1G23000, AT1G23149, AT1G23150, AT1G23240, AT1G23350, AT1G23390, AT1G23710, AT1G23724,
AT1G24110, AT1G24140, AT1G24200, AT1G25240, AT1G25400, AT1G25510, AT1G25550, AT1G25682, AT1G26220, AT1G26270, AT1G26550, AT1G26558, AT1G26690, AT1G27100, AT1G27200, AT1G27820, AT1G27930, AT1G28020, AT1G28080, AT1G28281, AT1G28375, AT1G28600, AT1G28690, AT1G29200, AT1G29680,
AT1G29715, AT1G30350, AT1G30630, AT1G30720, AT1G30730, AT1G30740, AT1G31050, AT1G31355, AT1G31380, AT1G31450, AT1G31530, AT1G31720, AT1G31750, AT1G31780, AT1G31875, AT1G31940, AT1G32190, AT1G32690, AT1G32700, AT1G32920, AT1G32928, AT1G33709, AT1G33740, AT1G34100, AT1G34250,
AT1G35365, AT1G36060, AT1G42470, AT1G43886, AT1G44130, AT1G44830, AT1G45110, AT1G47860, AT1G48280, AT1G48400, AT1G48440, AT1G48640, AT1G48953, AT1G49032, AT1G49900, AT1G49990, AT1G50450, AT1G50650, AT1G50660, AT1G51085, AT1G51210, AT1G51340, AT1G51915, AT1G51980, AT1G52070,
AT1G52210, AT1G52330, AT1G52565, AT1G53345, AT1G53430, AT1G54070, AT1G54850, AT1G54955, AT1G55270, AT1G55360, AT1G55525, AT1G56140, AT1G56670, AT1G57690, AT1G58050, AT1G58220, AT1G59453, AT1G59860, AT1G59910, AT1G59950, AT1G59970, AT1G61260, AT1G61270, AT1G61460, AT1G61890,
AT1G61930, AT1G62370, AT1G62420, AT1G62520, AT1G62550, AT1G62870, AT1G63130, AT1G63600, AT1G63660, AT1G63860, AT1G63950, AT1G64065, AT1G64140, AT1G64142, AT1G64760, AT1G65070, AT1G65240, AT1G65486, AT1G65490, AT1G65510, AT1G65845, AT1G65985, AT1G66070, AT1G66180, AT1G66245,
AT1G66450, AT1G66480, AT1G66510, AT1G66553, AT1G66760, AT1G66870, AT1G67000, AT1G67020, AT1G67340, AT1G67365, AT1G67750, AT1G67792, AT1G67800, AT1G67850, AT1G67856, AT1G68140, AT1G68410, AT1G68440, AT1G68526, AT1G68620, AT1G68670, AT1G68780, AT1G69300, AT1G69360, AT1G70130,
AT1G70150, AT1G70360, AT1G70390, AT1G70420, AT1G70740, AT1G70790, AT1G70944, AT1G70970, AT1G71070, AT1G71170, AT1G71865, AT1G72100, AT1G72200, AT1G72210, AT1G72220, AT1G72416, AT1G72490, AT1G72530, AT1G72780, AT1G73200, AT1G73210, AT1G73340, AT1G73580, AT1G73710, AT1G74640,
AT1G74870, AT1G74929, AT1G74990, AT1G75000, AT1G75050, AT1G75180, AT1G75230, AT1G75360, AT1G75620, AT1G75710, AT1G75800, AT1G76070, AT1G76120, AT1G76140, AT1G76220, AT1G76270, AT1G76370, AT1G76600, AT1G76700, AT1G76740, AT1G76830, AT1G76970, AT1G77060, AT1G77150, AT1G77500,
AT1G77640, AT1G77765, AT1G77790, AT1G78040, AT1G78060, AT1G78110, AT1G78250, AT1G78280, AT1G78400, AT1G78420, AT1G78790, AT1G78820, AT1G78910, AT1G78990, AT1G79060, AT1G79080, AT1G79245, AT1G79470, AT1G79510, AT1G79720, AT1G79990, AT1G80170, AT1G80380, AT1G80450, AT1G80580,
AT1G80610, AT1G80720, AT1G80970, AT2G01023, AT2G01240, AT2G01920, AT2G02330, AT2G02440, AT2G03080, AT2G03240, AT2G03410, AT2G04020, AT2G04050, AT2G04100, AT2G04110, AT2G04250, AT2G04795, AT2G04840, AT2G05518, AT2G07791, AT2G08986, AT2G11890, AT2G14245, AT2G15020, AT2G15325,
AT2G16250, AT2G17600, AT2G17660, AT2G17860, AT2G17880, AT2G18323, AT2G18620, AT2G18630, AT2G18860, AT2G19220, AT2G19880, AT2G19910, AT2G20635, AT2G21190, AT2G21500, AT2G21510, AT2G21780, AT2G22241, AT2G22600, AT2G22760, AT2G22790, AT2G22807, AT2G23060, AT2G23067, AT2G23100,
AT2G23118, AT2G23321, AT2G23450, AT2G23673, AT2G23780, AT2G24130, AT2G24330, AT2G24600, AT2G24625, AT2G25250, AT2G25460, AT2G25610, AT2G25690, AT2G25735, AT2G25870, AT2G26455, AT2G27080, AT2G27260, AT2G27440, AT2G27660, AT2G27936, AT2G28490, AT2G28507, AT2G28690, AT2G28725,
AT2G29065, AT2G29340, AT2G29970, AT2G30362, AT2G30380, AT2G30550, AT2G30990, AT2G31335, AT2G31370, AT2G31730, AT2G32150, AT2G32210, AT2G32795, AT2G32970, AT2G33000, AT2G33180, AT2G33280, AT2G33320, AT2G33509, AT2G33680, AT2G33830, AT2G33847, AT2G34300, AT2G34355, AT2G34370,
AT2G34510, AT2G34540, AT2G34930, AT2G35080, AT2G35290, AT2G35637, AT2G35760, AT2G35850, AT2G35945, AT2G36210, AT2G36220, AT2G36300, AT2G36670, AT2G36680, AT2G36770, AT2G37035, AT2G37580, AT2G37750, AT2G37930, AT2G38090, AT2G38370, AT2G38410, AT2G38480, AT2G38660, AT2G38680,
AT2G38820, AT2G39110, AT2G39490, AT2G39518, AT2G39805, AT2G39980, AT2G40004, AT2G40116, AT2G40240, AT2G40270, AT2G40430, AT2G40520, AT2G40820, AT2G41800, AT2G41890, AT2G41990, AT2G42060, AT2G42080, AT2G42360, AT2G42420, AT2G42885, AT2G42930, AT2G43030, AT2G43150, AT2G43240,
AT2G43300, AT2G43620, AT2G44065, AT2G44130, AT2G44500, AT2G44730, AT2G44870, AT2G44970, AT2G45040, AT2G45090, AT2G45220, AT2G45590, AT2G45750, AT2G45910, AT2G45990, AT2G46060, AT2G46170, AT2G46300, AT2G46520, AT2G46690, AT2G46780, AT2G46995, AT2G47120, AT2G47410, AT2G47540,
AT2G47670, AT3G01202, AT3G01210, AT3G01350, AT3G01513, AT3G01590, AT3G01820, AT3G01940, AT3G02430, AT3G02500, AT3G02840, AT3G02880, AT3G02910, AT3G03020, AT3G03070, AT3G03140, AT3G03150, AT3G03160, AT3G03170, AT3G03280, AT3G03680, AT3G04000, AT3G04010, AT3G04220, AT3G04640,
AT3G04750, AT3G04930, AT3G05152, AT3G05327, AT3G05500, AT3G05937, AT3G06280, AT3G06470, AT3G06520, AT3G06750, AT3G06760, AT3G06780, AT3G07120, AT3G07170, AT3G07195, AT3G07320, AT3G07400, AT3G07580, AT3G07790, AT3G08490, AT3G08870, AT3G08943, AT3G08960, AT3G09030, AT3G09060,
AT3G09580, AT3G09590, AT3G09595, AT3G10120, AT3G10300, AT3G10595, AT3G10815, AT3G10930, AT3G11110, AT3G11130, AT3G11230, AT3G11420, AT3G12320, AT3G12420, AT3G12835, AT3G13140, AT3G13229, AT3G13430, AT3G13432, AT3G13440, AT3G13560, AT3G13594, AT3G13600, AT3G13680, AT3G13700,
AT3G13882, AT3G13980, AT3G14067, AT3G14200, AT3G14240, AT3G14800, AT3G14870, AT3G14960, AT3G15200, AT3G15350, AT3G15530, AT3G15810, AT3G15935, AT3G15940, AT3G16330, AT3G16350, AT3G16510, AT3G16800, AT3G16850, AT3G17070, AT3G17120, AT3G17520, AT3G17550, AT3G17770, AT3G17800,
AT3G18050, AT3G18170, AT3G18180, AT3G18350, AT3G18535, AT3G18560, AT3G18670, AT3G18950, AT3G19340, AT3G19540, AT3G19850, AT3G19970, AT3G20340, AT3G20655, AT3G21140, AT3G21320, AT3G21610, AT3G21660, AT3G21770, AT3G21781, AT3G22133, AT3G22410, AT3G22440, AT3G23040, AT3G23170,
AT3G23320, AT3G23420, AT3G23605, AT3G23620, AT3G23880, AT3G23950, AT3G24030, AT3G24040, AT3G24670, AT3G24715, AT3G25240, AT3G25430, AT3G25600, AT3G25870, AT3G25950, AT3G25960, AT3G26115, AT3G26440, AT3G26580, AT3G26590, AT3G27050, AT3G27150, AT3G27230, AT3G27270, AT3G27450,
AT3G27490, AT3G27540, AT3G27800, AT3G27965, AT3G28880, AT3G28923, AT3G29000, AT3G29260, AT3G29635, AT3G29767, AT3G30300, AT3G31023, AT3G33058, AT3G41761, AT3G41979, AT3G42054, AT3G42150, AT3G43270, AT3G43280, AT3G43430, AT3G43540, AT3G43930, AT3G44326, AT3G44610, AT3G45070,
AT3G45900, AT3G46070, AT3G46080, AT3G46385, AT3G46600, AT3G46890, AT3G47020, AT3G47040, AT3G47080, AT3G47510, AT3G47670, AT3G47890, AT3G47910, AT3G48030, AT3G48460, AT3G48510, AT3G48790, AT3G48980, AT3G49220, AT3G49270, AT3G49650, AT3G49710, AT3G49720, AT3G49790, AT3G49990,
AT3G50620, AT3G50650, AT3G50850, AT3G50910, AT3G51057, AT3G51290, AT3G51890, AT3G51950, AT3G52460, AT3G52605, AT3G52710, AT3G52748, AT3G52800, AT3G52870, AT3G52960, AT3G53075, AT3G53140, AT3G53360, AT3G53400, AT3G53402, AT3G53730, AT3G54000, AT3G55430, AT3G55840, AT3G56030,
AT3G56360, AT3G56460, AT3G56880, AT3G56891, AT3G57120, AT3G57450, AT3G57890, AT3G57930, AT3G57950, AT3G58270, AT3G58860, AT3G58880, AT3G59080, AT3G59130, AT3G59440, AT3G59620, AT3G59840, AT3G59910, AT3G59940, AT3G60180, AT3G60200, AT3G60260, AT3G60520, AT3G60580, AT3G60660,
AT3G60670, AT3G60710, AT3G60780, AT3G60860, AT3G60897, AT3G60910, AT3G60930, AT3G60965, AT3G61260, AT3G61389, AT3G61820, AT3G61980, AT3G62000, AT3G62010, AT3G62220, AT3G62260, AT3G62570, AT3G62710, AT3G62810, AT3G62820, AT3G63090, AT3G63480, AT4G00700, AT4G01000, AT4G01090,
AT4G01110, AT4G01245, AT4G01290, AT4G01575, AT4G01810, AT4G01930, AT4G01985, AT4G02040, AT4G02120, AT4G02180, AT4G02405, AT4G02830, AT4G03600, AT4G04090, AT4G04560, AT4G05018, AT4G05150, AT4G08038, AT4G08160, AT4G08860, AT4G08949, AT4G09190, AT4G09300, AT4G09630, AT4G09640,
AT4G09965, AT4G10440, AT4G10970, AT4G11190, AT4G11290, AT4G11300, AT4G11350, AT4G11393, AT4G11800, AT4G12090, AT4G12290, AT4G12432, AT4G13442, AT4G14200, AT4G14240, AT4G14301, AT4G14315, AT4G14370, AT4G14500, AT4G14970, AT4G15040, AT4G15260, AT4G15470, AT4G16141, AT4G16442,
AT4G16460, AT4G16640, AT4G16670, AT4G17100, AT4G17440, AT4G17453, AT4G17670, AT4G17680, AT4G17720, AT4G17800, AT4G18070, AT4G18080, AT4G18501, AT4G18940, AT4G18950, AT4G18970, AT4G19200, AT4G19420, AT4G19440, AT4G19510, AT4G19770, AT4G19970, AT4G20040, AT4G20310, AT4G20830,
AT4G20860, AT4G20880, AT4G21250, AT4G21437, AT4G21570, AT4G21740, AT4G21895, AT4G21910, AT4G21926, AT4G22350, AT4G22810, AT4G23000, AT4G23030, AT4G23090, AT4G23515, AT4G23540, AT4G23960, AT4G24050, AT4G24110, AT4G24370, AT4G24480, AT4G24805, AT4G25210, AT4G25680, AT4G25690,
AT4G26190, AT4G26555, AT4G26810, AT4G26830, AT4G26880, AT4G27350, AT4G27395, AT4G27415, AT4G27652, AT4G27654, AT4G27657, AT4G27660, AT4G27840, AT4G27852, AT4G27885, AT4G28000, AT4G28310, AT4G28460, AT4G28740, AT4G28815, AT4G29110, AT4G29440, AT4G29780, AT4G29930, AT4G30020,
AT4G30060, AT4G30250, AT4G30320, AT4G30350, AT4G30390, AT4G30600, AT4G30650, AT4G30770, AT4G30780, AT4G30840, AT4G31000, AT4G31460, AT4G31890, AT4G32020, AT4G32030, AT4G32060, AT4G32290, AT4G32340, AT4G32350, AT4G32480, AT4G32530, AT4G32680, AT4G32800, AT4G32915, AT4G33080,
AT4G33160, AT4G33170, AT4G33920, AT4G33985, AT4G34150, AT4G34215, AT4G34320, AT4G34500, AT4G35110, AT4G35380, AT4G35400, AT4G35655, AT4G36000, AT4G36010, AT4G36032, AT4G36180, AT4G36230, AT4G36370, AT4G36520, AT4G37250, AT4G37420, AT4G37690, AT4G37700, AT4G37860, AT4G37880,
AT4G37895, AT4G38660, AT4G38670, AT4G38700, AT4G38900, AT4G39320, AT4G39550, AT4G39700, AT4G39790, AT4G39795, AT4G39830, AT4G39840, AT4G39880, AT4G39900, AT5G01050, AT5G01110, AT5G01335, AT5G01542, AT5G01670, AT5G01700, AT5G01710, AT5G01712, AT5G01720, AT5G01740, AT5G01750,
AT5G01960, AT5G02240, AT5G02430, AT5G02460, AT5G02520, AT5G02730, AT5G03350, AT5G03560, AT5G03620, AT5G03700, AT5G03750, AT5G03890, AT5G04310, AT5G04500, AT5G04520, AT5G04550, AT5G04810, AT5G04970, AT5G05090, AT5G05140, AT5G05190, AT5G05200, AT5G05210, AT5G05250, AT5G05320,
AT5G05330, AT5G05370, AT5G05710, AT5G05820, AT5G06750, AT5G06770, AT5G06990, AT5G07020, AT5G07030, AT5G07080, AT5G07310, AT5G07420, AT5G07490, AT5G07610, AT5G07730, AT5G08240, AT5G08760, AT5G09370, AT5G09720, AT5G09760, AT5G09800, AT5G09876, AT5G10040, AT5G10130, AT5G10695,
AT5G10750, AT5G10760, AT5G10900, AT5G11230, AT5G11360, AT5G11650, AT5G11680, AT5G11770, AT5G12010, AT5G12043, AT5G13100, AT5G13130, AT5G13200, AT5G13210, AT5G13610, AT5G13760, AT5G13890, AT5G13970, AT5G14280, AT5G14480, AT5G14900, AT5G15340, AT5G15640, AT5G15790, AT5G15870,
AT5G16200, AT5G16220, AT5G16360, AT5G16420, AT5G16430, AT5G16520, AT5G16550, AT5G16860, AT5G17350, AT5G17600, AT5G17840, AT5G17960, AT5G17980, AT5G18310, AT5G18400, AT5G19015, AT5G19070, AT5G19240, AT5G19250, AT5G19480, AT5G19730, AT5G20740, AT5G21050, AT5G21960, AT5G22190,
AT5G22490, AT5G22580, AT5G22780, AT5G23130, AT5G23170, AT5G23180, AT5G23212, AT5G23280, AT5G23600, AT5G23930, AT5G23950, AT5G24070, AT5G24430, AT5G24580, AT5G24810, AT5G24830, AT5G25310, AT5G25425, AT5G25440, AT5G26960, AT5G27280, AT5G27430, AT5G27920, AT5G28300, AT5G28960,
AT5G31804, AT5G33285, AT5G33390, AT5G35380, AT5G35580, AT5G35736, AT5G35760, AT5G36240, AT5G36925, AT5G37330, AT5G37490, AT5G37540, AT5G37550, AT5G38710, AT5G38780, AT5G38990, AT5G39000, AT5G39020, AT5G39030, AT5G39581, AT5G39785, AT5G40130, AT5G40150, AT5G40340, AT5G40460,
AT5G40470, AT5G40545, AT5G40645, AT5G40800, AT5G40860, AT5G41310, AT5G41390, AT5G41750, AT5G41920, AT5G41940, AT5G42320, AT5G42440, AT5G42570, AT5G42740, AT5G42950, AT5G43120, AT5G43455, AT5G43620, AT5G43870, AT5G43930, AT5G44060, AT5G44350, AT5G45190, AT5G45210, AT5G45230,
AT5G45280, AT5G45350, AT5G45630, AT5G45660, AT5G45700, AT5G46010, AT5G46080, AT5G46105, AT5G46170, AT5G46230, AT5G46325, AT5G46390, AT5G46550, AT5G46680, AT5G46780, AT5G46910, AT5G47070, AT5G47400, AT5G47460, AT5G48060, AT5G48110, AT5G48335, AT5G48500, AT5G49120, AT5G49280,
AT5G49448, AT5G49555, AT5G49760, AT5G49800, AT5G50111, AT5G50890, AT5G50900, AT5G50930, AT5G51055, AT5G51130, AT5G51150, AT5G51500, AT5G51560, AT5G51950, AT5G52050, AT5G52410, AT5G52760, AT5G52950, AT5G53330, AT5G53570, AT5G53790, AT5G53800, AT5G54020, AT5G54165, AT5G54520,
AT5G54585, AT5G54700, AT5G54980, AT5G55040, AT5G55045, AT5G55110, AT5G55180, AT5G55210, AT5G55670, AT5G55893, AT5G56160, AT5G56240, AT5G56410, AT5G56865, AT5G57100, AT5G57123, AT5G57126, AT5G57391, AT5G57610, AT5G57670, AT5G57785, AT5G58120, AT5G58680, AT5G58720, AT5G58900,
AT5G59070, AT5G59105, AT5G59230, AT5G59400, AT5G59960, AT5G60010, AT5G60060, AT5G60070, AT5G60350, AT5G60370, AT5G60460, AT5G60680, AT5G60760, AT5G60800, AT5G61360, AT5G61510, AT5G61560, AT5G61890, AT5G62130, AT5G62280, AT5G62460, AT5G62560, AT5G62570, AT5G62620, AT5G62650,
AT5G62760, AT5G62770, AT5G62865, AT5G62950, AT5G63240, AT5G63520, AT5G63620, AT5G63690, AT5G63905, AT5G63990, AT5G64030, AT5G64110, AT5G64120, AT5G64190, AT5G64250, AT5G64400, AT5G64450, AT5G64710, AT5G64735, AT5G64780, AT5G64790, AT5G64870, AT5G64910, AT5G65120, AT5G65205,
AT5G65220, AT5G65290, AT5G65340, AT5G65360, AT5G65540, AT5G65950, AT5G66780, AT5G67090, AT5G67390, AT5G67455, AT5G67510, AT5G67620, ATBET12, ATBFRUCT1, ATCHX13, ATCRT1, ATDOF4.2, ATGSTF13, AtIPCS2, ATL9, ATMAP65-6, ATOEP16-2, ATPMEPCRC, ATS9, ATTPPA,
AUF1, AUF2, AUL1, AVP1, BAG3, BAG4, BAG7, BAM1, BAM7, BAP1, BAP2, BBX10, BBX31, BBX9, BCA4, BCAT3, BCB, BEN1, BETAG4, BGAL1, BGLU16, BGLU46, BHLH32, BLH2, BLH4,
BLH7, BME3, BOA, BON3, BPC1, BPEp, BPM1, BPS3, BRCA1, BRD4, BRG2, BSK6, BSU1, BT4, BTI2, BUB3.1, BUD2, bZIP1, BZIP28, BZIP60, CAF1a, CAM2, CAM3, CAMBP25, CAT6,
CAX2, CBF4, CBL8, CBP60G, CBSX4, CCA1, CCB4, CCD8, CCMH, CCR3, CCR4, CDC27a, CDC48C, CDPK6, CDS5, CEJ1, CEL3, CEN2, CHB3, CHX16, CHX20, CHX3, CHX6A, CID9, CIPK9,
CK1, CKA2, ckl12, CKL2, CKX3, CKX6, CLV1, CML23, CMPG1, CNGC4, CNI1, COBL8, COG0212, COL3, COL4, COP1, CP1, CP31B, CPK1, CPK16, CPK2, CPK20, CPK29, Cpn60beta3, CPUORF47,
CRF1, CRF3, CRK13, CRK19, CRK39, CRR2, CRT1, CRY2, CSLD1, CSLD2, CSLD3, CSLD5, CUC1, CWINV5, CYCD3;2, CYCD3;3, CYCD7;1, CYP38, CYP702A3, CYP707A3, CYP714A2, CYP71B6, CYP78A8, CYP79C2, CYP82G1,
CYP86A1, CYP86A4, CYP86C1, CYP86C3, CYP96A13, CYP97A3, CZF1, DAD1, DBE1, DEL2, DEP, DER2.1, DET2, DFL1, DGK7, DIC2, DIC3, DIN10, DIP2, DMR6, DND1, DOF2.4, DOT1, DPA4, DPB2,
DREB26, DREB2B, DRM3, DRS1, DRT112, ECT7, EDA12, EDA6, EDD1, EDF3, EDR1, EDS5, EER4, EIF4A1, EIN3, ELIP1, EMB1030, EMB1135, EMB1467, emb2170, EMB2296, EMB2423, EMB2756, EME1B, EMF1,
EML4, ENODL17, ENODL2, EPF2, ERD5, ERD7, ERF1-1, ERF11, ERF4, ERF5, ERF7, ERF8, ERF9, ERL1, ESP1, ESP3, EULS3, EXGT-A3, EXLA1, EXLA3, EXO, EXO70B2, EXO70H2, EXO70H3, EXO70H8,
EXP3, EXPA12, EXPA13, EXPA21, EXPA6, EXPA9, FAB1C, FAB1D, FAC19, FAD6, FAH1, FAR1, FBA1, FER1, FH8, FHL, FHY1, FKBP15-1, FLA1, FP3, FPA, FRB1, FRO2, FRS8, FRUCT5,
FT1, FTM1, FUS6, FUT3, FXG1, G1, GA1, GAD, GAD3, GAD4, GAE2, GAE6, GAF1, GAI, GALS1, GAMT1, GASA2, GASA3, GATA1, GATA11, GATA23, GATL10, GATL3, GATL7, GAUT15,
GBF3, GBF4, GCL1, GGPS2, GGPS4, GGT1, GH9A1, GH9B1, GH9B7, GH9C2, GID1B, GIK, GILP, GIS, GLC, GLCAK, GLDP2, GLP4, GLP5, GLR2.8, GLX1, GLX2-4, GPAT1, GPAT6, GPAT7,
GPX8, GRF8, GRF9, GRI, GRP2, GSL05, GSL8, GT18, GTE3, GTR1, GulLO3, GUT2, HAE, HAI1, HAI2, HAM2, HAM3, HB-12, HB-7, HB20, HB23, HB26, HB27, HB31, HB32,
HB33, HB34, HB51, HCF243, HEC1, HEMA1, HHP2, HIPP20, HIR2, HK5, HLS1, HMG1, HOS3-1, HPR3, HR1, HSD3, HSF A4A, HSFA6B, HSL1, HSP90.1, HSPRO2, HTA10, HTH, HVA22D, HWS,
IAGLU, ICK5, ICME-LIKE1, ICME-LIKE2, ICR1, IDD12, IDD16, IDD5, IDL2, IDN2, ILR1, ILR3, INT1, INV-E, INVH, IPT5, IPT7, IQD18, IQD24, IRX14, J11, JAZ1, JAZ10, JAZ3, JMJ18,
KCS21, KCS3, KEA4, KIWI, KOR2, KP1, KRP6, LAC1, LAC11, LAC7, LACS4, LAX1, LBD11, LBD18, LBD29, LCBK1, LCR7, LDOX, LEA, LEA4-5, LGT8, LGT9, LHT1, LIG1, LINC4,
LOG3, LOG4, LOG5, LON2, LON3, LOX3, LOX5, LOX6, LPA2, LPLAT1, LPLAT2, LPR1, LRP1, LRX2, LSD1, LTA3, LTL1, LTP6, LUT2, LYK2, LYK5, MAF5, MAKR6, MAN7, MAP65-4,
MAP65-5, MAP70-1, MAPKKK13, MAPKKK14, MAPKKK16, MAPKKK19, MC2, MCA2, MCM3, MCT1, MED19A, MEE11, MEE62, MEF3, MEF8S, MEF9, MEKK1, MEKK3, MES1, Mik, MIOX1, MIOX2, MIPS1, MIR156a, MIR399d,
MIR414, MIR779, MIZ1, MKK4, MKK5, MKK8, ML1, ML4, MLO1, MLO15, MLO3, MLO8, MLP-300B, MLP31, MMP, MNP, MOR1, MOS14, MP, MRH2, mSFC1, MSH3, MSL6, MSS3, MUB4,
MYB10, MYB101, MYB108, MYB117, MYB12, MYB30, MYB34, MYB36, MYB47, MYB62, MYB64, MYB70, MYB72, MYB81, MYBC1, MYBR1, MYC2, NAC011, NAC047, NAC060, NAC061, NAC062, NAC073, NAC089, NAC090,
NAC101, NAC102, NAC3, NAD-ME2, NADK2, NADK3, NAGS1, NAP1;1, NAP5, NAS4, NCED2, NCED3, NCED9, NCRK, NdhT, NDPK2, NET4B, NF-YA3, NF-YB13, NF-YB2, NF-YC8, NHL2, NHL3, NHO1, NIA2,
NIC2, NIC3, NIG1, NIT3, NPC3, NPQ7, NPX1, NRT1.7, NSN1, NSP1, NTMC2T6.2, NTRC, NUA, NUDT16, NUDT17, NUDT20, NUDT21, NUDT24, NUDT4, NUDX14, NVL, OASA1, OCT5, OFP1, OHP2,
OLI2, OPR3, OTP51, PA2, PAB3, PAD1, PAHX, PAL1, PAM1, PAO1, PAPS1, PAPS3, PBRP, PCK2, PCR1, PCR2, PD1, PDE337, PDE345, PDLP6, PEI1, PEPR1, PERK1, PERK5, PERK8,
PERK9, PEX11E, PEX7, PFD3, PFS2, PG1, PG2, PGSIP5, PGSIP7, PHI-1, PHR2, PHS1, PHT1;7, PHT1;9, PIN3, PIP5K2, PIPK11, PKT4, PLA-I{beta]2, PLA-I{gamma}1, PLC1, PLDBETA1, PLDGAMMA2, PLDP2, PLP8,
PLS, PMAT2, PME1, PMEPCRF, PMR6, PMZ, PnsL4, PP2-A11, PP2-A8, PP2-B2, PP2-B6, PP7, PPI1, PR4, PRA1.B3, PRA1.B6, PRA8, PRK, PRK1, PRK5, PRMT7, PRP2, PS2, PSAH2, PSBX,
PSBY, PSK2, PTF1, PTI1-4, PTR5, PUB22, PUB25, PUB38, PUB39, PUB9, PUM12, PUM20, PUP4, PUP9, PUX3, PUX4, PVA12, PYL5, PYR1, QUA3, RAB18, RABA1c, RABA1g, RABA6a, RABG3A,
RABH1c, RABH1e, RAD23A, RAD51B, RALF1, RALFL13, RALFL33, RAN-1, RAN3, RAN4, RAP2.4, RAS1, RAV2, RbcX1, RBOH F, RCE1, RCN1, RD19, RD21A, RD21B, RD22, RDM4, RDUF2, REF6, REP,
REV3, RFC3, RGA1, RGL1, RGL2, RGL3, RGLG4, RGP2, RHA1, RHA3A, RHD1, RHD2, RHL41, RING1, RKL1, RKP, RLK4, RLP11, RLP32, ROD1, RPK2, RPL18, RPN12b, RPS15, RR18,
RRA2, RRP41, RRTF1, RSH2, RSH3, RTFL12, RTFL6, RTFL7, RUP1, SAG29, SAMC1, SAMDC, SAR1, SARD1, SAUR15, SBTI1.1, SCAMP3, SCAR4, SCL13, SCL8, scpl20, scpl30, SCPL32, SCR, SDG21,
SDG38, SDR2, SDR3, SDR4, SEC15B, SEC22, SEOR1, SFC, SFR2, SGP1, SHH1, SHL1, SHOT1, SHT, SIB2, SIG4, SIP1, SIP3, SIR, SK10, SK8, SKdZeta, SKIP2, sks17, sks4,
sks5, SLD2, SMO2-2, SMT2, SNF7.1, SNG1, SOB5, SOL1, SOUL-1, SPDS1, SPHK1, SPL1, SPL14, SPL8, SPPL4, SPT, SQE3, SR1, SRC2, SRO5, SRS6, SSP4, ST4C, STN1, STP11,
STZ, SUC1, SUC2, SUC5, SUC8, SULTR3;4, SUMO1, SUN1, SUR1, SUT2, SWEET13, SWEET14, SWEET7, SWI1, SWI3C, SYP122, SYP21, SYP42, SYP51, SYP52, SYP72, SZF1, TAF15b, TAF4B, TAPX,
TBL10, TBL38, TBP1, TCH2, TCH4, TCP11, TEM1, TET8, TET9, TH9, THA2, TIC, Tic20-II, TIC55-II, TIM, TIM23-3, TIM44-2, TIP, TIP1;3, TLL1, TLP1, TMAC2, TOM1, TOM20-2, TOPP6,
TPK4, TPLATE, TPPF, TPPI, TPR14, TPS21, TPS7, TRB1, TRM21, TRM23, TRM24, TRM27, TRM28, TRM31, TRP1, TRX1, TRZ3, TSO2, TT10, TTG2, TUA3, TUA4, U11/U12-31K, U3B, UBA1,
UBC10, UBC33, UBC6, UBC9, UBP13, UBP25, UBQ11, UDG4, UGP3, UGT71B5, UGT71C1, UGT71C2, UGT76C2, UGT76E1, UGT84B2, UGT85A2, UGT89B1, UMAMIT20, UMAMIT36, UMAMIT42, UNE1, URO, UTR1, UTR2, VAMP712,
VAMP723, VAP27-1, VAP27-2, VFB3, VIT1, VPS20.2, VPS28-1, WAG2, WAV2, WAVH1, WAVH2, WDR55, WIH2, WIP3, WRKY13, WRKY22, WRKY25, WRKY28, WRKY29, WRKY38, WRKY46, WRKY48, WRKY69, WRKY7, WRR4,
XI-I, XLG2, XLG3, XRCC2, XT1, XTH26, XTH30, XTH7, XXT3, YCF37, YLS8, YUC11, YUC5, YUC9, ZAT7, ZCF37, ZF2, ZFP3, ZFP8
